GO term: zinc ion import into lysosome
Species: Macaca mulatta
Database: Gene Ontology annotations
Description: The directed import of zinc(2+) from the cytosol, across an organelle membrane, into a lysosome.
Identifier: GO:0140916
Parent terms: is a lysosomal transport; is a vacuolar transmembrane transport; is a zinc ion import into organelle
Aspect: biological process
Evidence codes: IEA electronic annotation

Genes annotated directly: involved in, IEA (4):
SLC30A2, SLC30A3, SLC30A4, AP3D1
